Gene set: PMC3765962 F2
Species: Homo sapiens
Database: Enrichr library PFOCR Pathways 2023
Study: PMC3765962
Set type: genes read from a pathway figure of a published paper
Resource: https://pfocr.wikipathways.org/

Genes (9):
- HK2 (hexokinase 2)
- VHL (von Hippel-Lindau tumor suppressor)
- KDR (kinase insert domain receptor)
- FLT1 (fms related receptor tyrosine kinase 1)
- FLT4 (fms related receptor tyrosine kinase 4)
- EPO (erythropoietin)
- PGK1 (phosphoglycerate kinase 1)
- LDHA (lactate dehydrogenase A)
- MTOR (mechanistic target of rapamycin kinase)
